# AC012307.3

Organism: Homo sapiens
Source: miEAA, NPInter mature

microRNAs (19):
hsa-miR-103a-2-5p, hsa-miR-503-3p, hsa-miR-3064-3p, hsa-miR-151a-3p, hsa-miR-497-3p, hsa-miR-16-1-3p, hsa-miR-296-3p, hsa-miR-28-3p, hsa-miR-423-5p, hsa-miR-338-3p, hsa-miR-15b-5p, hsa-miR-29b-2-5p, hsa-miR-195-3p, hsa-miR-29a-5p, hsa-miR-3184-3p, hsa-miR-424-5p, hsa-miR-346, hsa-miR-3139, hsa-miR-106a-3p
